Gene set: Small Maxilla MP:0004540
Species: Mus musculus
Database: Enrichr library MGI Mammalian Phenotype Level 4 2024
Set type: genes associated with a phenotype
Resource: http://www.informatics.jax.org/

Genes (10):
- Dlx5 (distal-less homeobox 5)
- Gata3 (GATA binding protein 3)
- Gja1 (gap junction protein, alpha 1)
- Nedd4 (neural precursor cell expressed, developmentally down-regulated 4)
- Pkdcc (protein kinase domain containing, cytoplasmic)
- Rogdi (rogdi homolog)
- Rspo2 (R-spondin 2)
- Sp8 (trans-acting transcription factor 8)
- Tmem107 (transmembrane protein 107)
- TP63
